microRNA set: RPL35A
Species: Homo sapiens
Database: miEAA, NPInter precursor

microRNAs (5):
hsa-mir-122, hsa-mir-1301, hsa-mir-196a-2, hsa-mir-30c-1, hsa-mir-98
